Phenotype: Limited knee flexion/extension
Species: Homo sapiens
Database: Human Phenotype Ontology gene annotations
Description: A limited ability of the knee joint to perform extension and flexion.
Identifier: HP:0005085
Parent terms: is a Limitation of knee mobility

Genes with this phenotype in their diseases (3):
- MYOT (myotilin): Distal myotilinopathy (ORPHA:98911, frequent)
- DYSF (dysferlin): Dysferlin-related limb-girdle muscular dystrophy R2 (ORPHA:268, very rare)
- GPC6 (glypican 6): autosomal recessive omodysplasia (OMIM:258315)
